# axis specification

Organism: Danio rerio
Source: ZFIN single-gene phenotypes, by affected structure or process
Aspect: biological process

The establishment, maintenance and elaboration of a pattern along a line or around a point.

Genes whose perturbation gives this phenotype (11):
- atxn3 (ataxin 3): (disrupted) AB + MO1-atxn3 ZDB-PUB-100105-30
- cops6 (COP9 signalosome subunit 6): (disrupted) AB + MO1-cops6 ZDB-PUB-100105-30
- ctnnb2 (catenin, beta 2): (arrested) WT + MO1-ctnnb2 ZDB-PUB-060313-12
- grip2a (glutamate receptor interacting protein 2a): (disrupted) grip2a<t2800> ZDB-PUB-050913-5; (disrupted) grip2a<t2800> ZDB-PUB-090112-23
- josd2 (Josephin domain containing 2): (disrupted) AB + MO1-josd2 ZDB-PUB-100105-30
- macf1a (microtubule actin crosslinking factor 1a): (disrupted) macf1a<p11cv/p11cv> ZDB-PUB-110119-14
- otud3 (OTU deubiquitinase 3): (disrupted) AB + MO1-otud3 ZDB-PUB-100105-30
- otud4 (OTU deubiquitinase 4): (disrupted) AB + MO1-otud4 ZDB-PUB-100105-30
- otud5a (OTU deubiquitinase 5a): (disrupted) AB + MO1-otud5a ZDB-PUB-100105-30
- usp16l: (disrupted) AB + MO1-usp16l ZDB-PUB-100105-30
- yod1 (YOD1 deubiquitinase): (disrupted) AB + MO1-yod1 ZDB-PUB-100105-30

Further genes annotated to more specific terms (27):
igf2b, bcl2l16, sox19b, ccdc32, rela, igf2a, zeb2a, dnaaf19, dre-mir-129-2, poc5, ccdc28b, zic3, eif4a3, buc, her1, mcu, churc1, wdr18, prkcsh, six2a, ndr1, pou5f3, apc, bmp4, net1,
gon4lb, gpr22a

Identifier: GO:0009798
Parent terms: is a pattern specification process
Child terms with annotated genes: embryonic axis specification (8); oocyte axis specification (2); anterior/posterior axis specification (11); dorsal/ventral axis specification (8); establishment of anatomical structure orientation (1); specification of axis polarity (2); left/right axis specification (6)
